NK T cell proliferation
Rattus norvegicus, Gene Ontology annotations

The expansion of a NK T cell population by cell division.

Identifier: GO:0001866
Synonyms: natural killer T cell proliferation; natural T cell proliferation; NK T lymphocyte proliferation; NK T-cell proliferation; NK T-lymphocyte proliferation; NKT cell proliferation
Parent terms: is a alpha-beta T cell proliferation; is a NK T cell activation
Aspect: biological process
Evidence codes: IEA electronic annotation; ISO sequence orthology

Genes annotated directly (3):
- Il15 (interleukin 15): acts upstream of or within, ISO
- Myc (MYC proto-oncogene, bHLH transcription factor): involved in, ISO
- Elf4 (E74 like ETS transcription factor 4): involved in, IEA; ISO
